# PHOX2A (paired like homeobox 2A)

Organism: Homo sapiens
Source: ChEA3 tissue library, circulatory
Content: genes co-expressed with the factor in samples of this tissue

Co-expressed genes (300):
NACA4P, PTGDR2, CIMIP2B, RPL17-C18orf32, HMGN1P38, BAIAP3, UBXN11, RP11-352E6.2, PTTG3P, NKX6-2, GS1-393G12.13, SPAG8, LDLRAD2, RP11-757G14.3, GPR62, CABP7, AP000568.2, AFG3L2P1, B3GNT4, FOXP3, HPCA, TOMM20L, LPAR4, DUSP5P2, CCN6,
RPL12P13, ANKRD19P, DDTL, RPL23AP57, SPINT1, RP4-791C19.1, LSMEM2, TREH, KRT18P10, CCDC74BP1, RNF19BPY, CKS1BP6, RP11-468E2.2, RP11-561B11.2, RP1-21P18.1, MMACHC, AGGF1P7, DEGS2, AP005242.1, RP11-549A6.1, GS1-257G1.1, SREK1IP1, HSP90AB2P, RPS4XP22, ATP6V1C2,
RPL29P12, CCDC175, CAV2, RP11-140L24.4, BNIP3P9, PHKG1, BANF1P3, HMGN2P13, CIMIP2A, SLC5A10, P2RX5-TAX1BP3, PCMTD1P7, RMND5B, DLEC1, RPL21P75, SLC5A2, COL8A2, RPL7P36, RPL10AP6, GALNT1, RP11-574K11.31, ESPN, PDGFRL, RP11-58A17.2, MAP2K1P1,
RPL7P26, CTC-448F2.3, RPL21P4, UBE2Q2P10, AC073310.4, RPL23AP37, GATC, PLD4, RP11-159H3.1, PHB1P4, C5orf24, IDI2, AC083873.4, RP11-435I10.4, RPL12P15, PCMTD1P2, RP11-188I24.1, HNRNPCP3, MTRNR2L3, RPL12P33, P2RY11, PDE4DIPP4, CATSPERH, RPL5P9, ITGB4,
POLR3G, PPP2R5E, AGBL5, CFL1P2, RRM2B, GRIN3B, NLGN1, RP11-603J24.9, RP3-486D24.1, PABPC4, ZMAT3, RPL13AP3, CCT5P2, RPL23AP63, PRPF40A, PABPC1, GULP1, AL592183.1, RGS5, CTD-2192J16.22, RSPO3, C5orf63, RPSAP29, RBBP4P4, NAP1L1P3,
HNRNPA1P61, NRG1, SRGAP2B, MYL12BP2, PPP1R14BP2, ZNF90, NMT2, ZBTB7A, TOX, RP11-615I2.3, RPL5P18, RP11-342F17.1, PABPC3, SMARCE1P6, EIF2S2P4, RPLP0P2, RPS14P4, KRT19P1, MAMDC4, GRIK5, RNASEK-C17orf49, PRDX2P2, ST13P2, RP3-342P20.2, EEF1A1P4,
SINHCAFP3, BMS1P10, RAD9A, HMGB3P17, DOC2A, PTPN14, CCR12P, CRACDL, EMCN, PPIAP6, EEF1A1P24, RP11-632C17__A.1, PMCH, PKMP4, RP11-326E7.1, CTC-260F20.3, CNTN1, RP11-468E2.4, CPLX1, RP4-706A16.3, RPL37AP1, RPL7AP58, RP11-332G1.1, RPS3AP43, RPL7P48,
PIP5K1P2, HSPA8P5, RPL7P47, WDR45BP1, RP1-66C13.4, CRTAC1, RP11-483K5.2, IPO7, METTL5, KPNA3, AC016894.1, NT5C3AP1, TMEM184A, RPSAP55, RP4-738P11.3, CTD-2272G21.2, EEF1A1P29, OPN3, RPS2P2, PHF2P2, RP11-183G22.1, RPL7AP30, REC8, MYEF2, PPIAP15,
ZDHHC2, EME1, DLG1, CDC5L, RTF1, FUNDC2P2, RP11-146N23.1, RP11-9L18.2, TMOD3, CDH12P1, CDH12P3, RP11-974F13, RP11-335F8.2, HSPA8P20, FOXB1, RPS4XP13, SNX22, HSPA8P8, CTD-2013N17.1, RFK, CTD-2651B20.2, ZPR1, CBX6, EEF1A1P25, FXR1,
NEMF, PSMC1P10, RP11-296A18.5, RP11-153M3.1, CDH12P4, CTD-3107M8.1, COL8A1, EEF1A1P38, ADAMTS18, RP11-553P9.1, PHACTR2, UBXN4, RPL23A, CNN2P4, RP3-329A5.1, RCC2P7, NUCKS1, MBLAC2, RP11-156P1.2, PTCHD3P3, RPEL1, EIF4A2P3, ACTN4P1, MALSU1, SLC25A15P2,
RPL31, XXBAC-BCX105D18.9, KSR1P1, RP11-524L6.2, RP11-104D3.2, RPL5P8, RP11-1029M24.1, TACC1P1, LRRC8B, ARPP19, ASAP1, EIF1AX, EIF3E, FRG1EP, HAUS6P1, KLHL4, RPL19P18, ACOT13, RPS27L, AP000357.4, SKAP2, UBTFL8, FAM120A2P, CTD-2576F9.1, DFFA,
CTD-2022H16.3, RP11-567B20.2, HNRNPA3P7, RP11-734J24.1, CBX5, PDCD7, RP11-542C16.2, MAPRE2, NOP56P3, BCAP29, RPL9P7, AP000281.1, SLC25A52, STARD4, BTF3P12, RP11-489M13.1, RAD1P1, RP11-14C10.2, ARL6IP5, UBE2R2, RP3-514P16.1, BBX, WWTR1, CENPE, AC126365.1
